Phenotype: procollagen-lysine 5-dioxygenase activity
Species: Danio rerio
Database: ZFIN single-gene phenotypes, by affected structure or process
Description: Catalysis of the reaction: L-lysyl-[collagen] + 2-oxoglutarate + O2 = (5R)-5-hydroxy-L-lysyl-[collagen] + succinate + CO2.
Identifier: GO:0008475
Parent terms: is a 2-oxoglutarate-dependent dioxygenase activity; is a catalytic activity, acting on a protein
Aspect: molecular function

Genes whose perturbation gives this phenotype (1):
- plod2 (procollagen-lysine, 2-oxoglutarate 5-dioxygenase 2): (disrupted) plod2<sa1768/sa1768> ZDB-PUB-160820-2
